# PCYT1B-AS1

Organism: Homo sapiens
Source: Enrichr library lncHUB lncRNA Co-Expression
Set type: genes whose expression correlates most with the named gene across public RNA-seq samples
Resource: https://amp.pharm.mssm.edu/lnchub/

Genes (100):
ACTRT1, AKAP19, ANAPC4, ANKZF1, ARMC3, ASRGL1, CACYBP, CATSPER4, CBLL2, CEACAM21, CFAP144, CFAP73, CFAP96, CYLC2, DACT2, DEFB107B, DEFB108B, DLX5, DLX6, DNAJC10, DOC2A, EEF1G, ELP3, ERICH2, FAM236C,
FAM47B, GOLGA6C, HOXB5, HSPA6, IL2, KRTAP27-1, KRTAP6-2, KRTAP6-3, LRRC74A, LRRC74B, MAGEB5, MAP2K6, METTL26, MINAR2, MOGAT1, MSX1, MTLN, MYOCOS, NEUROG1, NOXA1, NUDT17, OR14J1, OR1A2, OR2B3, OR2G2,
OR4C46, OR4C5, OR4K2, OR4K5, OR51A7, OR51V1, OR52A1, OR52B2, OR5W2, OR6M1, OR6Q1, OR7A17, OR8H2, OR8J3, OR9Q1, OR9Q2, PAXX, PIGR, PIH1D2, PRAMEF18, PROP1, PTF1A, RANGRF, RBMX2, RNF183,
RPL12, RPL9, RPS27, RPS27A, RPS9, SLC25A35, SLC35G3, SLC35G4, SOX17, SPTBN5, STX18, TAAR5, TAS2R39, TEX50, TEX54, TMA7, TMEM225, TMEM234, TRIM11, TRIR, TTC21A, UBE2D2, UBXN11, ZCCHC13, ZIM3
